PIK3CA
Homo sapiens, Harmonizome dataset KEA Substrates of Kinases

phosphatidylinositol-4,5-bisphosphate 3-kinase, catalytic subunit alpha. Phosphatidylinositol 3-kinase is composed of an 85 kDa regulatory subunit and a 110 kDa catalytic subunit. The protein encoded by this gene represents the catalytic subunit, which uses ATP to phosphorylate PtdIns, PtdIns4P and PtdIns(4,5)P2. This gene has been found to be oncogenic and has been implicated in cervical cancers. [provided by RefSeq, Jul 2008] (NCBI Entrez Gene Database, 5290)

Link: http://www.ncbi.nlm.nih.gov/gene/5290
Set type: kinase
Association: substrate-kinase associations from low-throughput or high-throughput phosphoproteomics data
Measurement: association by data aggregation

Genes (20):
- APLP2 (amyloid beta precursor like protein 2)
- APPL1 (adaptor protein, phosphotyrosine interacting with PH domain and leucine zipper 1)
- CEACAM1 (CEA cell adhesion molecule 1)
- GABRB1 (gamma-aminobutyric acid type A receptor subunit beta1)
- GNAQ (G protein subunit alpha q)
- GRIN2B (glutamate ionotropic receptor NMDA type subunit 2B)
- HRAS (HRas proto-oncogene, GTPase)
- IL3 (interleukin 3)
- IRS2 (insulin receptor substrate 2)
- IRS4 (insulin receptor substrate 4)
- LCK (LCK proto-oncogene, Src family tyrosine kinase)
- MRAS (muscle RAS oncogene homolog)
- NRAS (NRAS proto-oncogene, GTPase)
- PIK3R1 (phosphoinositide-3-kinase regulatory subunit 1)
- PIK3R3 (phosphoinositide-3-kinase regulatory subunit 3)
- RASD2 (RASD family member 2)
- RPS6KB1 (ribosomal protein S6 kinase B1)
- SH3KBP1 (SH3 domain containing kinase binding protein 1)
- TICAM1 (TIR domain containing adaptor molecule 1)
- TPM1 (tropomyosin 1)
